Transcription factor: FIGLA (folliculogenesis specific bHLH transcription factor)
Species: Homo sapiens
Database: ChEA3 tissue library, endocrine glands
Content: genes co-expressed with the factor in samples of this tissue

Co-expressed genes (300):
BNIP3P31 RPL17P35 RP11-857B24.3 RP11-572C15.3 RPL12P3 CDY1 RP11-390C19.1 RP1-53C18.3 TSPY7P PFN3 RPL31P54 REREP1Y VN1R90P OR8J3 AC090625.1 OR8U1 RP11-151H2.1 RP11-383G10.1 RP11-374M1.7 GS1-388B5.5 RP11-843B15.3 RP11-328P23.3 RP11-733D4.2 CTD-2206N4.5 RP1-144C9.2
RP1-229K20.9 KRT8P27 RP11-591L14.2 CLDN25 USP9YP18 OR6C65 RP11-471M2.4 OR14I1 RP11-399L7.3 GH2 KB-1073A2.1 LL0YNC03-29C1.1 RP11-347C12.9 UBTFL7 MTND4LP24 BOLA2P1 SNX18P27 RP11-666A8.11 GARIN3 RP11-118N24.2 RP4-560B9.5 RP11-62C3.10 RP11-307O1.1 CTB-31C7.3 RP11-554L12.2
RP11-109P14.2 AC000111.4 RP11-377H23.1 UBE2V1P3 RP11-517B11.6 RP13-24G8.2 AC005034.2 GSG1L2 TUBB8P4 OPN1LW ZNF877P LL22NC03-30E12.13 TYRL CTD-2526L21.3 RPL30P6 MEP1AP4 CTC-436K13.4 CTB-52I2.3 RP3-435K13.1 RBMY1D SCGB1D4 RP11-404K5.1 RP11-313C15.2 RP5-1003J2.4 RP11-1109M24.12
OR52J3 NDUFA5P8 RPL12P49 RP11-440D17.1 GEMIN8P2 RP4-799G3.1 RP4-667H12.4 LL0XNC01-37G1.2 AL662852.1 AL929561.1 BX248413.1 CR388407.1 CR547123.1 CR933783.1 KRTAP10-5 OR51A7 KRTAP1-1 IFNA14 RP1-107N3.2 RP11-45H22.2 RPS17P15 RP11-285M22.2 AC006548.26 RP11-393N21.1 RP11-77P16.3
MTND3P13 RPL35AP22 RP11-234P3.4 VWA8P1 ENPP7P9 RP11-12D5.5 CTB-10G5.1 TUBB1P1 CRYGB C1DP4 OR7E149P AC068831.12 RP11-555K2.1 RP11-501H19.2 AC010731.6 CTD-2335L22.6 GU182351.11 LL22NC03-48A11.14 NDUFA12P1 OR5H4P PPATP2 RP11-118E9.1 RP11-279O22.1 RP11-539D10.1 RP11-656A10.1
RP11-745K9.2 RP11-813B8.2 TRIM60P10Y TSPY25P USP9YP8 MTND3P19 RP6-43L17.1 IGLJ4 VN1R10P RP11-56P9.5 MTCO1P44 NCSTNP1 RP11-307N16.7 RP11-88H1.1 AC002314.4 MTCO2P3 CH17-132F21.4 OR4A10P ZNF736P6Y CALCP OR5AR1 LL22NC03-84E4.13 LARP7P1 ZNF114P1 RP11-510N19.3
NMS OR52Z1 RP5-1106H14.1 UBE2Q2P9 CYP4A43P RP11-1113C11.2 COX6B1P2 LSP1P1 MRPS21P2 RP11-478L17.1 SNRPGP7 LSM6P2 RPL12P50 RP1-298M8.1 YWHAEP4 RP11-589M2.1 ATP5MGP7 SIGLEC27P OFD1P8Y REREP2Y MTND4LP19 RP11-738O11.12 OFD1P3Y RP11-1033H12.3 OR51A2
TSPY11P BUD31P1 RP11-392E22.3 RP11-719C20.1 RP11-386B13.1 RP11-80F22.16 TSPY12P CDY11P CTD-2535P7.2 RP11-521F1.1 RP11-524L6.3 RP11-651H2.1 GNG5P5 RP5-945F2.1 AB019438.66 KRTAP3-3 LEUTX EIF4A3P1 GLRXP1 RP11-561C5.1 CTD-2356P16.6 BRK1P2 CHEK2P3 PRR20FP RAB28P1
RP1-81D8.6 DEFB108A CTD-3073N11.5 RP11-359P18.2 RP4-630C24.1 RP11-131J4.12 AC018865.11 RP11-289I10.3 RP11-347H15.6 COX6CP4 CU104787.1 RP11-508N22.11 RP11-805L22.1 AP1B1P2 ABC12-47043100G14.2 ABC8-43014700C16.1 ABHD17AP7 AC005042.1 AC005626.3 AC005794.1 AC006070.12 AC006133.3 AC006160.8 AC006328.1 AC006335.10
AC006335.6 AC006366.3 AC006390.4 AC006445.1 AC006499.9 AC006989.2 AC007115.3 AC007322.1 AC007322.5 AC007322.7 AC007742.3 AC007967.2 AC007967.4 AC008622.1 AC008641.1 AC008834.2 AC009121.1 LINC03052 AC009491.2 AC009892.2 AC009947.2 AC009963.4 AC009969.1 AC010086.5 AC010141.6
AC010141.8 AC010154.2 AC010492.4 AC010518.2 AC010518.3 AC011380.1 AC012005.2 AC012306.2 AC012363.1 AC015818.6 AC016734.1 AC017019.1 AC018902.1 AC022210.1 AC026449.1 AC055866.1 AC063956.1 AC063956.2 AC069499.1 AC073130.2 AC078974.2 AC087499.8 AC087651.1 AC087651.2 AC091304.1
AC092601.1 AC092628.3 AC097463.2 AC098784.1 AC103563.6 AC104581.1 AC105009.1 AC114755.2 AC126407.1 AC127391.3 AC133104.2 AC137675.1 AF196972.10 AF228730.5 AF254982.2 AL049872.1 AL133475.1 AL135842.1 AL138751.1 AL158839.1 AL162426.1 AL353997.11 AL356135.1 AL645922.1 AP000457.2
